Organism: Xenopus tropicalis
Source: Alliance of Genome Resources disease annotations
Evidence codes: IEA electronic annotation

Associated genes (2):
- l2hgdh (L-2-hydroxyglutarate dehydrogenase): implicated via orthology, IEA based on L2HGDH (Hsa)
- slc25a1 (solute carrier family 25 member 1): implicated via orthology, IEA based on SLC25A1 (Hsa)

Further genes annotated to more specific terms (3):
idh2, d2hgdh, idh1

Disease: 2-hydroxyglutaric aciduria
An amino acid metabolic disorder that is an autosomal recessive neurometabolic disorder characterized by the significant elevation of urinary levels of hydroxyglutaric acid causing progressive brain damage.
Identifier: DOID:0050573
Synonyms: 2-Hga; 2-hydroxyglutaricaciduria
Parent terms: is a Metabolic Brain Diseases, Inborn; is a amino acid metabolic disorder
Child terms with annotated genes: L-2-hydroxyglutaric aciduria (1); D-2-hydroxyglutaric aciduria (3); combined D-2- and L-2-hydroxyglutaric aciduria (1)
